Gene set: BL5499 (STC2)
Species: Homo sapiens
Database: Harmonizome dataset NURSA Protein Complexes
Set type: protein complex
Association: protein-protein complex associations by identification of protein in complex recovered using IP-MS
Measurement: protein complex by immuno-precipitation followed by mass spectrometry

Genes (82):
- ACSL4 (acyl-CoA synthetase long chain family member 4)
- ACTB (actin beta)
- ACTG1 (actin gamma 1)
- ACTG2 (actin gamma 2, smooth muscle)
- ANKRD18B (ankyrin repeat domain 18B)
- ARAP2 (ArfGAP with RhoGAP domain, ankyrin repeat and PH domain 2)
- ARL13B (ARF like GTPase 13B)
- ASF1A (anti-silencing function 1A histone chaperone)
- ATG4A (autophagy related 4A cysteine peptidase)
- CABIN1 (calcineurin binding protein 1)
- CCAR2 (cell cycle and apoptosis regulator 2)
- CCNK (cyclin K)
- CDK8 (cyclin dependent kinase 8)
- CDKN2A (cyclin dependent kinase inhibitor 2A)
- DDX17 (DEAD-box helicase 17)
- DDX21 (DExD-box helicase 21)
- DDX5 (DEAD-box helicase 5)
- DIRAS2 (DIRAS family GTPase 2)
- DSG1 (desmoglein 1)
- DST (dystonin)
- EEF1A1 (eukaryotic translation elongation factor 1 alpha 1)
- EEF1A2 (eukaryotic translation elongation factor 1 alpha 2)
- EEF1G (eukaryotic translation elongation factor 1 gamma)
- EIF4A1 (eukaryotic translation initiation factor 4A1)
- EIF4A3 (eukaryotic translation initiation factor 4A3)
- FBXO31 (F-box protein 31)
- FHL3 (four and a half LIM domains 3)
- GSTP1 (glutathione S-transferase pi 1)
- HIRA (histone cell cycle regulator)
- HNRNPK (heterogeneous nuclear ribonucleoprotein K)
- HNRNPU (heterogeneous nuclear ribonucleoprotein U)
- HRNR (hornerin)
- HSP90AB1 (heat shock protein 90 alpha family class B member 1)
- HSPA1A (heat shock protein family A (Hsp70) member 1A)
- HSPA1B (heat shock protein family A (Hsp70) member 1B)
- HSPA2 (heat shock protein family A (Hsp70) member 2)
- HSPA5 (heat shock protein family A (Hsp70) member 5)
- HSPA6 (heat shock protein family A (Hsp70) member 6)
- HSPA8 (heat shock protein family A (Hsp70) member 8)
- HSPA9 (heat shock protein family A (Hsp70) member 9)
- HSPB1 (heat shock protein family B (small) member 1)
- IKBIP (IKBKB interacting protein)
- KLHL41 (kelch like family member 41)
- LARS1 (leucyl-tRNA synthetase 1)
- LMNA (lamin A/C)
- LOC391722
- LTBP2 (latent transforming growth factor beta binding protein 2)
- MAD1L1 (mitotic arrest deficient 1 like 1)
- MAGEB10 (MAGE family member B10)
- MYH9 (myosin heavy chain 9)
- MYL12B (myosin light chain 12B)
- NDRG1 (N-myc downstream regulated 1)
- NFYA (nuclear transcription factor Y subunit alpha)
- NOLC1 (nucleolar and coiled-body phosphoprotein 1)
- NPM1 (nucleophosmin 1)
- NUMA1 (nuclear mitotic apparatus protein 1)
- NUP188 (nucleoporin 188)
- PAF1 (PAF1 component of Paf1/RNA polymerase II complex)
- PCDHGC3 (protocadherin gamma subfamily C, 3)
- PGAP1 (post-GPI attachment to proteins inositol deacylase 1)
- PLOD3 (procollagen-lysine,2-oxoglutarate 5-dioxygenase 3)
- POMK (protein O-mannose kinase)
- PPP1R13L (protein phosphatase 1 regulatory subunit 13 like)
- PRDM11 (PR/SET domain 11)
- PRDX1 (peroxiredoxin 1)
- RARS1 (arginyl-tRNA synthetase 1)
- RFC2 (replication factor C subunit 2)
- RNF213 (ring finger protein 213)
- SPEF2 (sperm flagellar and cilia associated 2)
- TOP2A (DNA topoisomerase II alpha)
- TUBA1C (tubulin alpha 1c)
- TUBA3E (tubulin alpha 3e)
- TUBB (tubulin beta class I)
- TUBB2A (tubulin beta 2A class IIa)
- TUBB4B (tubulin beta 4B class IVb)
- TUBB6 (tubulin beta 6 class V)
- U2AF1 (U2 small nuclear RNA auxiliary factor 1)
- UBC (ubiquitin C)
- UBN1 (ubinuclein 1)
- UBN2 (ubinuclein 2)
- UBQLN1 (ubiquilin 1)
- VIM (vimentin)
